Organism: Mus musculus
Source: Mouse Genome Informatics, Mammalian Phenotype annotations of single-gene genotypes

Genes whose perturbation gives this phenotype (1):
- Lepr (leptin receptor): Lepr<db>/Lepr<db> PMID:16373670

Phenotype: abnormal functional residual capacity
anomaly in the volume of air remaining in the lungs at the end of a normal expiration
Identifier: MP:0002306
Parent terms: is a abnormal lung volume
